# Zfp217

Organism: Mus musculus
Source: miEAA, NPInter mature

microRNAs (4):
- mmu-miR-429-3p
- mmu-miR-200c-3p
- mmu-miR-6240
- mmu-miR-200b-3p
